GO term: organelle membrane contact site
Species: Sus scrofa
Database: Gene Ontology annotations
Description: A zone of apposition between the membranes of an organelle with another membrane, either another membrane of the same organelle, a membrane of another organelle, or the plasma membrane. Membrane contact sites (MCSs) are structured by bridging complexes. They are specialized for communication, including the efficient traffic of small molecules such as Ca2+ ions and lipids, as well as enzyme-substrate interactions.
Identifier: GO:0044232
Synonyms: MCS
Parent terms: is a cellular anatomical structure; part of organelle
Child terms with annotated genes: mitochondria-associated endoplasmic reticulum membrane contact site (23); mitochondrial crista junction (1); nucleus-vacuole junction (1); endoplasmic reticulum-vacuole membrane contact site (1); endoplasmic reticulum-plasma membrane contact site (12); endoplasmic reticulum-trans-Golgi network membrane contact site (4); endoplasmic reticulum-endolysosomal membrane contact site (6)
Aspect: cellular component
Evidence codes: IBA biological aspect of ancestor; IEA electronic annotation

Genes annotated directly (3):
- ATG2A (autophagy related 2A): is active in, IEA
- GRAMD2A (GRAM domain containing 2A): is active in, IBA
- LOC100627175 (GRAM domain containing 2-like): is active in, IBA

Genes annotated directly: located in, IEA (8):
- PPP1R1B (protein phosphatase 1 regulatory inhibitor subunit 1B)
- GRAMD1B (GRAM domain containing 1B)
- RMDN3 (regulator of microtubule dynamics 3)
- GRAMD1A (GRAM domain containing 1A)
- OSBPL1A (oxysterol binding protein like 1A)
- ESYT3 (extended synaptotagmin 3)
- MOSPD2 (motile sperm domain containing 2)
- GRAMD1C (GRAM domain containing 1C)

Further genes annotated to more specific terms (40):
- A0A8W4FG92
- ACSL4 (acyl-CoA synthetase long chain family member 4)
- ATAD3A
- ATG14 (autophagy related 14)
- ATG5 (autophagy related 5)
- BCAP31 (B cell receptor associated protein 31)
- C2CD2L (C2CD2 like)
- CERT1 (ceramide transporter 1)
- CLCC1 (chloride channel CLIC like 1)
- EIF2AK3 (eukaryotic translation initiation factor 2 alpha kinase 3)
- FATE1 (fetal and adult testis expressed 1)
- IQSEC1 (IQ motif and Sec7 domain ArfGEF 1)
- MBOAT7 (membrane bound O-acyltransferase domain containing 7)
- MICOS13 (mitochondrial contact site and cristae organizing system subunit 13)
- OSBPL10 (oxysterol binding protein like 10)
- OSBPL11 (oxysterol binding protein like 11)
- OSBPL3 (oxysterol binding protein like 3)
- OSBPL5 (oxysterol binding protein like 5)
- OSBPL8 (oxysterol binding protein like 8)
- OSBPL9 (oxysterol binding protein like 9)
- PDZD8 (PDZ domain containing 8)
- PIK3R4 (phosphoinositide-3-kinase regulatory subunit 4)
- PITPNM1 (phosphatidylinositol transfer protein membrane associated 1)
- PITPNM2 (phosphatidylinositol transfer protein membrane associated 2)
- PSEN1 (presenilin 1)
- PSEN2 (presenilin 2)
- RAB32 (RAB32, member RAS oncogene family)
- RAB38 (RAB38, member RAS oncogene family)
- SARAF (store-operated calcium entry associated regulatory factor)
- SELENON (selenoprotein N)
- SERAC1 (serine active site containing 1)
- STIMATE (STIM activating enhancer)
- STX17 (syntaxin 17)
- TMCC1 (transmembrane and coiled-coil domain family 1)
- TMEM41B (transmembrane protein 41B)
- TMX1 (thioredoxin related transmembrane protein 1)
- TMX2 (thioredoxin related transmembrane protein 2)
- TOMM40 (translocase of outer mitochondrial membrane 40)
- VPS13A (vacuolar protein sorting 13 homolog A)
- ZFYVE27 (zinc finger FYVE-type containing 27)
